Organism: Mus musculus
Source: Gene Ontology annotations
Aspect: biological process
Evidence codes: IBA biological aspect of ancestor; IEA electronic annotation; IMP mutant phenotype; ISO sequence orthology

Genes annotated directly (6):
- Apoa4 (apolipoprotein A-IV): involved in, IEA; ISO
- Apoe (apolipoprotein E): involved in, IMP PMID:15654758; IEA; ISO
- Apoh (apolipoprotein H): involved in, IEA; ISO
- Lcat (lecithin cholesterol acyltransferase): involved in, IEA; ISO
- Lipc (lipase C, hepatic type): involved in, ISO; IEA
- Lpl (lipoprotein lipase): involved in, IBA; IEA; ISO

GO term: very-low-density lipoprotein particle remodeling
The acquisition, loss or modification of a protein or lipid within a very-low-density lipoprotein particle, including the hydrolysis of triglyceride by hepatic lipase or lipoprotein lipase and the subsequent loss of free fatty acid.
Identifier: GO:0034372
Synonyms: VDL remodeling; VDL remodelling; very-low-density lipoprotein particle remodelling
Parent terms: is a triglyceride-rich lipoprotein particle remodeling
